Organism: Homo sapiens
Source: Orphanet rare diseases and associated genes

Associated genes (1):
- RPS14 (ribosomal protein S14): role in the phenotype, PMID:22571696

Disease: Myelodysplastic syndrome associated with isolated del(5q) chromosome abnormality
A rare myelodysplastic syndrome characterized by macrocytic anemia (with or without other cytopenias and/or thrombocytosis), and with del(5q) occurring either in isolation, or with one other cytogenetic abnormality, other than monosomy 7 or del(7q). The bone marrow is typically hypercellular with erythroid hypoplasia and increased numbers of megakaryocytes, which show non-lobated and hypolobated nuclei. Myeloblasts constitute less than 5% of the nucleated bone marrow cells and less than 1% of the peripheral blood leukocytes. Auer rods are absent. Ring sideroblasts may be observed. Patients present with anemia and often thrombocytosis, while thrombocytopenia or pancytopenia are uncommon. Transformation to acute myeloid leukemia may occur in a small number of patients.
Identifier: ORPHA:86841
Parent terms: is a Myelodysplastic syndrome
